Leukemia_Yan09_13genes
Homo sapiens, GeneSigDB

Table2. Up- or downregulated more than twofold genes in K562/A02 than in K562 cells

Tissue: Leukemia
Study organism: Human
Platform: Custom cDNA Array
Source paper: PMID 19302234, Table21

Genes (13):
CD44 DLL3 FZD9 GBP2 GLI1 GLI2 IFNG IL17B KRT5 NOTCH2 NOTCH3 NUMB NUMBL
